# oxidoreductase activity, acting on the CH-CH group of donors

Organism: Saccharomyces cerevisiae S288C
Source: Gene Ontology annotations
Aspect: molecular function
Evidence codes: IEA electronic annotation

Catalysis of an oxidation-reduction (redox) reaction in which a CH-CH group acts as a hydrogen or electron donor and reduces a hydrogen or electron acceptor.

Genes annotated directly: enables, IEA (6):
- POX1 (acyl-CoA oxidase)
- SDH9 (succinate dehydrogenase SDH9)
- SDH1 (succinate dehydrogenase flavoprotein subunit SDH1)
- DFG10 (putative polyprenol reductase)
- TSC13 (trans-2-enoyl-CoA reductase (NADPH) TSC13)
- URA1 (dihydroorotate dehydrogenase)

Further genes annotated to more specific terms (21):
YML131W, SDH3, SHH4, FAS1, HEM14, SDH2, SMM1, HEM13, DUS1, FRD1, ETR1, DUS4, ERG24, TYR1, MET8, OSM1, ZTA1, ERG4, DUS3, SPS19, SDH4

Identifier: GO:0016627
Parent terms: is a oxidoreductase activity
Child terms with annotated genes: succinate dehydrogenase activity (8); dihydroorotate dehydrogenase activity (1); oxidoreductase activity, acting on the CH-CH group of donors, NAD or NADP as acceptor (17); oxidoreductase activity, acting on the CH-CH group of donors, oxygen as acceptor (3); oxidoreductase activity, acting on the CH-CH group of donors, quinone or related compound as acceptor (6); steroid dehydrogenase activity, acting on the CH-CH group of donors (1); protoporphyrinogen oxidase activity (1)
